Organism: Mus musculus
Source: miEAA, GO Annotations mature

microRNAs (1):
- mmu-miR-20a-5p

microRNA set: negative regulation of BMP signaling pathway (GO:0030514)
